Chicken anemia virus Cuxhaven-1/Germany: curated Gene Ontology annotations
Source: UniProt-GOA
Evidence codes: IPI physical interaction

protein binding (molecular function, GO:0005515)
- VP3 (Apoptin): enables, IPI with UniProtKB:P27986 PMID:18059340; enables, IPI with UniProtKB:Q9H2H8 PMID:18474220
